Organism: Mus musculus
Source: miEAA, GO Annotations indirect mature

microRNAs (6):
- mmu-miR-1930-5p
- mmu-miR-199a-5p
- mmu-miR-337-3p
- mmu-miR-374b-5p
- mmu-miR-5098
- mmu-miR-590-3p

microRNA set: interphotoreceptor matrix (GO:0033165)
